Relations of Homo sapiens CDK14 in MSigDB transcription factor motif sets, through Pathway Commons

CDK14 has its expression controlled by AR; DDIT3; ESR1; ESRRA; FOXA1; FOXF2; FOXJ2; FOXO3; GFI1; HOXA9; JUN; MECOM; MEIS1; MYB; PAX2; POU2F1; POU3F1; TCF3; TFCP2; ZEB1.